iModulon: ythA iModulon
Species: Escherichia coli K-12 MG1655
Database: iModulonDB, dataset precise1k
Function: Unknown
Category: Uncharacterized
Method: independent component analysis of an RNA expression compendium
Expression variance explained: 0.04%

Member genes:
- yffM (b2444): CPZ-55 prophage; uncharacterized protein YffM
- ygjH (b3074): putative tRNA-binding protein YgjH [Translation, ribosomal structure and biogenesis]
- ythA (b4655): KpLE2 phage-like element; uncharacterized protein YthA
